Organism: Bos taurus
Source: Gene Ontology annotations
Aspect: biological process
Evidence codes: IBA biological aspect of ancestor; IEA electronic annotation

Genes annotated directly (3):
- PBDC1 (polysaccharide biosynthesis domain containing 1): involved in, IBA
- TELO2 (telomere maintenance 2): involved in, IBA
- DNAJC2 (DnaJ heat shock protein family (Hsp40) member C2): involved in, IEA; IBA

GO term: 'de novo' cotranslational protein folding
The process of assisting in the correct noncovalent assembly of the ribosome-bound nascent chains of a multidomain protein whilst other parts of the protein are still being translated.
Identifier: GO:0051083
Synonyms: 'de novo' co-translational protein folding; multidomain protein assembly; nascent polypeptide association
Parent terms: is a 'de novo' protein folding
